erythema nodosum
Rattus norvegicus, Alliance of Genome Resources disease annotations

A panniculitis that is characterized by sudden onset of painful, erythematous, subcutaneous nodules mainly localized to the pretibial areas. Lesions are usually bilateral and symmetrical, ranging from 1 to 5 cm in diameter.

Identifier: DOID:0080750
Parent terms: is a panniculitis; is a Drug Eruptions; is a Erythema
Evidence codes: IEA electronic annotation

Associated genes (18):
- C3 (complement C3): marker via orthology, IEA based on C3 (Hsa)
- Cfb (complement factor B): marker via orthology, IEA based on CFB (Hsa)
- Gstm1 (glutathione S-transferase mu 1): implicated via orthology, IEA based on GSTM1 (Hsa)
- Gstm2 (glutathione S-transferase mu 2): implicated via orthology, IEA based on GSTM1 (Hsa)
- H2-m10.6l (histocompatibility 2, M region locus 10.6 like): implicated via orthology, IEA based on HLA-B (Hsa)
- Lta (lymphotoxin alpha): implicated via orthology, IEA based on LTA (Hsa)
- RT1-A1 (RT1 class Ia, locus A1): implicated via orthology, IEA based on HLA-B (Hsa)
- RT1-A2 (RT1 class Ia, locus A2): implicated via orthology, IEA based on HLA-B (Hsa)
- RT1-CE1 (RT1 class I, locus1): implicated via orthology, IEA based on HLA-B (Hsa)
- RT1-CE11 (RT1 class I, locus CE11): implicated via orthology, IEA based on HLA-B (Hsa)
- RT1-CE14 (RT1 class I, locus CE14): implicated via orthology, IEA based on HLA-B (Hsa)
- RT1-CE16 (RT1 class I, locus CE16): implicated via orthology, IEA based on HLA-B (Hsa)
- RT1-CE2 (RT1 class I, locus CE2): implicated via orthology, IEA based on HLA-B (Hsa)
- RT1-M10-ps4 (RT1 class I, locus M10, pseudogene 4): implicated via orthology, IEA based on HLA-B (Hsa)
- RT1-M2 (RT1 class Ib, locus M2): implicated via orthology, IEA based on HLA-B (Hsa)
- RT1-S3 (RT1 class Ib, locus S3): implicated via orthology, IEA based on HLA-B (Hsa)
- Tnf (tumor necrosis factor): implicated via orthology, IEA based on TNF (Hsa)
- Vdr (vitamin D receptor): implicated via orthology, IEA based on VDR (Hsa)
